Organism: Homo sapiens
Source: ChEA3 tissue library, colon
Content: genes co-expressed with the factor in samples of this tissue

Co-expressed genes (300):
DDX17, MARCHF7, RBL2, CREBL2, ORMDL1, FNDC3A, RNF38, TIA1, PHF10, RASA2, VAMP4, EPS15, SLC25A46, PUM2, ZC3H11A, UBXN4, MANEA, ZNF24, UBE2D3, GABPA, UBE2J1, PRKAR1A, SACM1L, CDC50A, HECA,
BNIP2, PCGF5, CDKN1B, PAFAH1B1, SH3BGRL, UBE2G1, SOS1, ENTPD4, MARF1, TMX3, PIKFYVE, C6orf62, WAC, MOB1A, ITM2B, AZI2, FBXL3, DDX5, RESF1, SP1, RHOQ, ZBTB18, RAB8B, KLF12, MORC3,
FAM8A1, SEPTIN2, ITSN2, MBNL1, KAT2B, DYRK1A, CNTRL, PCMTD2, ZBTB14, EPC2, TOP2B, BIRC2, KBTBD2, ZC3H7A, GNAQ, STK17B, OGT, CEP120, SMAD4, RNF19A, PDE7A, TASOR, MTMR6, PCMTD1, ZNF33A,
PPM1A, RAP2A, RB1CC1, GSAP, BTG1, RBPJ, RALGPS2, PPP1CB, SOS2, MAP3K7, PLEKHA2, CNOT6L, TP53INP1, UHRF2, CELF2, IFNAR1, BTN3A3, PIK3CA, MCL1, NCOA4, ETS1, JAK1, ANKRD13A, SETX, PICALM,
AGO4, HIPK1, CDV3, SNRK, SH3GLB1, EFCAB14, ADAR, CCNI, ADD3, ACTR2, SF3B1, SENP6, VPS36, BICRAL, DCAF8, FBXO11, AGFG1, PTP4A2, ZNF655, RP11-488L18.4, TXNIP, LYSMD3, CEP85L, SCYL2, TAPT1,
RIMOC1, MAP3K2, CDK17, MEF2A, WDR26, CNOT8, LPAR6, FAR1, SARAF, SERINC1, EGLN1, SEL1L, ACAP2, NSD3, MS4A1, GPBP1L1, ATP11B, SLC35E2B, GDI2, CMTM6, STAT5B, INPP4A, TNKS2, SLAIN2, AHSA2P,
RCOR3, IFI16, PNISR, PLEKHG1, IGIP, CEPT1, MSL1, SLFN11, GPCPD1, ANKRD28, MAPK1, C2CD5, IL7R, RAB5A, TBL1XR1, TMEM123, PTAR1, SMCHD1, MAP3K1, EMB, SERP1, DMTF1, ATF7IP, AIDA, DOCK11,
UBP1, GPBP1, DCK, CASD1, CCDC50, ELK4, SEPTIN7, MMD, BTN3A1, LBR, SP3, BRAF, LATS1, PPP2R5A, ZFP91, USP12, KCTD20, TMED7, SPCS3, SEPTIN6, RFX5, SEPSECS, DUSP22, TAB2, RAP2C,
SNX1, ZNF318, TRIP12, DYNC1LI2, ATOSA, WTAP, MTPN, SESN3, FCHO2, ANAPC4, RNF11, ABCD2, VEZF1, PPP2R5C, RPS6KA3, TINF2, IKZF1, FOXJ3, MIS12, DCAF5, TGFBR1, ST6GAL1, HEATR5B, N4BP1, GVINP1,
ZMYND11, FBXL5, RP11-686D22.10, ZBTB38, BTK, TRAPPC11, ZBTB26, AKAP11, PRKD3, IPMK, OGA, COPB1, ARRDC3, SAXO6, PI4K2B, ACTR3, KLF3, TMSB4X, FAM199X, ERAP1, FCRL1, UFL1, HBP1, WASHC4, ARHGEF6,
MDFIC, ZNF12, USP7, NCOA1, ABHD17B, MAN2A1, SPIN1, PPTC7, DNAJC3, ERBIN, STAP1, H3-3A, BMP2K, MTMR10, CNR1, SLC38A1, PRKCB, TMEM181, IRF2, CCSER2, EPM2AIP1, PPP3R1, COPA, REV1, CDC42SE2,
CLK1, USP16, FNBP1, PNRC1, ITGA4, LEPROT, ATG2B, SESN1, CD164, FOXO3, CAB39, LNPEP, PAPOLA, TBCEL, RASGRP1, ZDHHC17, GOLGA8A, ELF1, VPS39, MBP, ARL6IP5, NCOA2, LIG4, UHMK1, UBR2

Transcription factor: CGGBP1 (CGG triplet repeat binding protein 1)
